GO0050910 detection of mechanical stimulus involved in sensory perception of sound
Rattus norvegicus, miEAA, miRWalk GO mature

microRNAs (2):
rno-miR-18a-5p, rno-let-7a-5p
